Organism: Homo sapiens
Source: Harmonizome dataset GO Biological Process Annotations 2025
Set type: biological process
Association: gene-biological process associations from curated gene annotations
Measurement: association by literature curation

Genes (10):
- CACNA1C (calcium voltage-gated channel subunit alpha1 C)
- IFT122 (intraflagellar transport 122)
- NIPBL (NIPBL cohesin loading factor)
- OSR1 (odd-skipped related transcription factor 1)
- OSR2 (odd-skipped related transciption factor 2)
- TBX3 (T-box transcription factor 3)
- TBX5 (T-box transcription factor 5)
- TFAP2A (transcription factor AP-2 alpha)
- WNT7A (Wnt family member 7A)
- ZNF358 (zinc finger protein 358)

Set: embryonic forelimb morphogenesis
The process, occurring in the embryo, by which the anatomical structures of the forelimb are generated and organized. The forelimbs are the front limbs of an animal, e.g. the arms of a human. (Gene Ontology, GO_0035115)
Link: http://amigo.geneontology.org/amigo/term/GO:0035115
